Organism: Homo sapiens
Source: miEAA, GO Annotations indirect mature

microRNAs (411):
hsa-let-7a-2-3p, hsa-let-7a-3p, hsa-let-7b-3p, hsa-let-7b-5p, hsa-let-7c-3p, hsa-let-7e-5p, hsa-let-7f-1-3p, hsa-let-7f-2-3p, hsa-let-7f-5p, hsa-let-7g-3p, hsa-miR-1-3p, hsa-miR-101-3p, hsa-miR-103a-2-5p, hsa-miR-103a-3p, hsa-miR-106a-5p, hsa-miR-106b-5p, hsa-miR-107, hsa-miR-10a-5p, hsa-miR-10b-5p, hsa-miR-1182, hsa-miR-1185-1-3p, hsa-miR-1185-2-3p, hsa-miR-122-5p, hsa-miR-1236-3p, hsa-miR-124-3p,
hsa-miR-1246, hsa-miR-1252-3p, hsa-miR-125a-5p, hsa-miR-125b-1-3p, hsa-miR-125b-5p, hsa-miR-1260a, hsa-miR-1260b, hsa-miR-1266-3p, hsa-miR-1273h-5p, hsa-miR-1275, hsa-miR-1277-5p, hsa-miR-1285-5p, hsa-miR-1288-5p, hsa-miR-129-1-3p, hsa-miR-1295b-5p, hsa-miR-1297, hsa-miR-1301-3p, hsa-miR-1304-3p, hsa-miR-130a-3p, hsa-miR-130b-3p, hsa-miR-130b-5p, hsa-miR-134-5p, hsa-miR-143-5p, hsa-miR-144-3p, hsa-miR-147a,
hsa-miR-147b-3p, hsa-miR-148a-3p, hsa-miR-148b-3p, hsa-miR-155-5p, hsa-miR-15a-5p, hsa-miR-15b-5p, hsa-miR-16-2-3p, hsa-miR-16-5p, hsa-miR-17-5p, hsa-miR-182-5p, hsa-miR-1827, hsa-miR-183-5p, hsa-miR-187-3p, hsa-miR-188-3p, hsa-miR-18a-3p, hsa-miR-190a-3p, hsa-miR-1910-3p, hsa-miR-1910-5p, hsa-miR-1912-3p, hsa-miR-192-5p, hsa-miR-193a-3p, hsa-miR-193b-3p, hsa-miR-195-3p, hsa-miR-195-5p, hsa-miR-196a-5p,
hsa-miR-197-3p, hsa-miR-199a-5p, hsa-miR-203a-3p, hsa-miR-204-3p, hsa-miR-20a-5p, hsa-miR-20b-5p, hsa-miR-21-5p, hsa-miR-210-3p, hsa-miR-2113, hsa-miR-2116-5p, hsa-miR-214-3p, hsa-miR-215-5p, hsa-miR-218-5p, hsa-miR-22-5p, hsa-miR-221-5p, hsa-miR-222-5p, hsa-miR-223-5p, hsa-miR-224-5p, hsa-miR-2276-3p, hsa-miR-24-3p, hsa-miR-2467-3p, hsa-miR-26a-1-3p, hsa-miR-26a-5p, hsa-miR-26b-3p, hsa-miR-26b-5p,
hsa-miR-27a-3p, hsa-miR-27b-3p, hsa-miR-28-3p, hsa-miR-297, hsa-miR-29a-3p, hsa-miR-29a-5p, hsa-miR-29b-3p, hsa-miR-301a-3p, hsa-miR-301b-3p, hsa-miR-302a-5p, hsa-miR-3065-3p, hsa-miR-30b-3p, hsa-miR-30c-1-3p, hsa-miR-30c-2-3p, hsa-miR-3118, hsa-miR-3130-5p, hsa-miR-3133, hsa-miR-3135b, hsa-miR-3153, hsa-miR-3156-3p, hsa-miR-3160-3p, hsa-miR-3190-5p, hsa-miR-32-5p, hsa-miR-329-3p, hsa-miR-335-5p,
hsa-miR-339-5p, hsa-miR-33a-3p, hsa-miR-345-3p, hsa-miR-346, hsa-miR-34a-5p, hsa-miR-34c-3p, hsa-miR-3606-3p, hsa-miR-3609, hsa-miR-3612, hsa-miR-3613-3p, hsa-miR-3619-5p, hsa-miR-362-3p, hsa-miR-3652, hsa-miR-3662, hsa-miR-3666, hsa-miR-3680-5p, hsa-miR-3689a-3p, hsa-miR-3689b-3p, hsa-miR-3689c, hsa-miR-369-3p, hsa-miR-374a-5p, hsa-miR-374b-5p, hsa-miR-375-3p, hsa-miR-377-3p, hsa-miR-377-5p,
hsa-miR-378a-3p, hsa-miR-379-3p, hsa-miR-382-5p, hsa-miR-383-3p, hsa-miR-383-5p, hsa-miR-3912-5p, hsa-miR-3924, hsa-miR-3926, hsa-miR-3941, hsa-miR-409-3p, hsa-miR-409-5p, hsa-miR-410-3p, hsa-miR-411-3p, hsa-miR-411-5p, hsa-miR-412-3p, hsa-miR-423-5p, hsa-miR-425-5p, hsa-miR-4252, hsa-miR-4257, hsa-miR-4261, hsa-miR-4276, hsa-miR-4282, hsa-miR-4290, hsa-miR-4291, hsa-miR-4295,
hsa-miR-4319, hsa-miR-4328, hsa-miR-4421, hsa-miR-4430, hsa-miR-4438, hsa-miR-4446-5p, hsa-miR-4447, hsa-miR-4465, hsa-miR-4472, hsa-miR-4476, hsa-miR-4477a, hsa-miR-4482-5p, hsa-miR-4485-5p, hsa-miR-4487, hsa-miR-452-3p, hsa-miR-4523, hsa-miR-4524a-3p, hsa-miR-4524b-3p, hsa-miR-4525, hsa-miR-454-3p, hsa-miR-454-5p, hsa-miR-455-3p, hsa-miR-4639-3p, hsa-miR-4643, hsa-miR-4646-5p,
hsa-miR-4652-3p, hsa-miR-4665-5p, hsa-miR-4668-3p, hsa-miR-4668-5p, hsa-miR-4676-5p, hsa-miR-4677-5p, hsa-miR-4684-5p, hsa-miR-4686, hsa-miR-4687-3p, hsa-miR-4691-5p, hsa-miR-4695-3p, hsa-miR-4695-5p, hsa-miR-4704-3p, hsa-miR-4717-3p, hsa-miR-4719, hsa-miR-4723-5p, hsa-miR-4732-3p, hsa-miR-4743-3p, hsa-miR-4746-3p, hsa-miR-4747-3p, hsa-miR-4753-3p, hsa-miR-4755-5p, hsa-miR-4768-5p, hsa-miR-4775, hsa-miR-4781-3p,
hsa-miR-4786-5p, hsa-miR-4789-5p, hsa-miR-4793-3p, hsa-miR-4796-3p, hsa-miR-4798-3p, hsa-miR-483-3p, hsa-miR-484, hsa-miR-485-3p, hsa-miR-488-5p, hsa-miR-490-3p, hsa-miR-493-5p, hsa-miR-495-3p, hsa-miR-495-5p, hsa-miR-496, hsa-miR-4999-3p, hsa-miR-5002-3p, hsa-miR-5006-3p, hsa-miR-5007-5p, hsa-miR-501-5p, hsa-miR-5010-3p, hsa-miR-5010-5p, hsa-miR-5011-5p, hsa-miR-504-3p, hsa-miR-5047, hsa-miR-506-5p,
hsa-miR-508-5p, hsa-miR-509-3p, hsa-miR-513a-3p, hsa-miR-513a-5p, hsa-miR-513c-3p, hsa-miR-5190, hsa-miR-519a-3p, hsa-miR-519b-3p, hsa-miR-519c-3p, hsa-miR-519d-3p, hsa-miR-519d-5p, hsa-miR-520g-3p, hsa-miR-520h, hsa-miR-526b-3p, hsa-miR-539-3p, hsa-miR-545-5p, hsa-miR-548aa, hsa-miR-548ah-5p, hsa-miR-548aj-5p, hsa-miR-548ap-3p, hsa-miR-548as-3p, hsa-miR-548at-3p, hsa-miR-548ay-3p, hsa-miR-548b-3p, hsa-miR-548c-3p,
hsa-miR-548f-5p, hsa-miR-548g-5p, hsa-miR-548s, hsa-miR-548t-3p, hsa-miR-548x-5p, hsa-miR-552-3p, hsa-miR-558, hsa-miR-567, hsa-miR-5680, hsa-miR-5683, hsa-miR-5688, hsa-miR-5692b, hsa-miR-5692c, hsa-miR-5693, hsa-miR-5697, hsa-miR-5698, hsa-miR-5699-3p, hsa-miR-5701, hsa-miR-574-5p, hsa-miR-575, hsa-miR-582-5p, hsa-miR-587, hsa-miR-590-3p, hsa-miR-593-3p, hsa-miR-603,
hsa-miR-605-5p, hsa-miR-6072, hsa-miR-6077, hsa-miR-6079, hsa-miR-6083, hsa-miR-6086, hsa-miR-615-3p, hsa-miR-616-5p, hsa-miR-621, hsa-miR-625-5p, hsa-miR-629-5p, hsa-miR-642a-5p, hsa-miR-6499-3p, hsa-miR-650, hsa-miR-6504-3p, hsa-miR-6508-5p, hsa-miR-6511a-5p, hsa-miR-6512-3p, hsa-miR-6515-3p, hsa-miR-6516-5p, hsa-miR-661, hsa-miR-665, hsa-miR-670-5p, hsa-miR-6720-5p, hsa-miR-6732-3p,
hsa-miR-6733-5p, hsa-miR-6734-3p, hsa-miR-6736-3p, hsa-miR-6739-5p, hsa-miR-6749-3p, hsa-miR-6752-3p, hsa-miR-6754-3p, hsa-miR-6755-3p, hsa-miR-6767-3p, hsa-miR-6779-5p, hsa-miR-6780a-5p, hsa-miR-6786-5p, hsa-miR-6787-3p, hsa-miR-6788-5p, hsa-miR-6792-3p, hsa-miR-6794-3p, hsa-miR-6806-5p, hsa-miR-6807-5p, hsa-miR-6809-3p, hsa-miR-6817-3p, hsa-miR-6818-3p, hsa-miR-6818-5p, hsa-miR-6823-5p, hsa-miR-6828-5p, hsa-miR-6832-5p,
hsa-miR-6833-3p, hsa-miR-6834-3p, hsa-miR-6837-3p, hsa-miR-6840-3p, hsa-miR-6849-3p, hsa-miR-6858-3p, hsa-miR-6867-5p, hsa-miR-6868-5p, hsa-miR-6869-5p, hsa-miR-6870-5p, hsa-miR-6873-3p, hsa-miR-6876-5p, hsa-miR-6881-3p, hsa-miR-6883-3p, hsa-miR-6886-3p, hsa-miR-6890-3p, hsa-miR-6891-3p, hsa-miR-6895-3p, hsa-miR-7-1-3p, hsa-miR-7-2-3p, hsa-miR-7-5p, hsa-miR-7106-3p, hsa-miR-7110-3p, hsa-miR-7111-5p, hsa-miR-7113-3p,
hsa-miR-7151-3p, hsa-miR-7151-5p, hsa-miR-7156-3p, hsa-miR-744-3p, hsa-miR-744-5p, hsa-miR-761, hsa-miR-764, hsa-miR-766-3p, hsa-miR-767-3p, hsa-miR-769-5p, hsa-miR-7703, hsa-miR-7849-3p, hsa-miR-7974, hsa-miR-8063, hsa-miR-8064, hsa-miR-8065, hsa-miR-8067, hsa-miR-8073, hsa-miR-8077, hsa-miR-8485, hsa-miR-877-3p, hsa-miR-887-5p, hsa-miR-892c-5p, hsa-miR-9-5p, hsa-miR-922,
hsa-miR-92a-2-5p, hsa-miR-92a-3p, hsa-miR-92b-3p, hsa-miR-93-5p, hsa-miR-938, hsa-miR-942-5p, hsa-miR-9500, hsa-miR-96-5p, hsa-miR-98-3p, hsa-miR-98-5p, hsa-miR-99b-3p

microRNA set: negative regulation of calcineurin-NFAT signaling cascade (GO:0070885)
